# PD186951

Organism: Homo sapiens
Source: Probes & Drugs

Targets (5):
- CA1 (carbonic anhydrase 1): biochemical pActivity 5.15
- CA2 (carbonic anhydrase 2): biochemical pActivity 6.02
- CA4 (carbonic anhydrase 4): biochemical pActivity 5.06
- CA5A (carbonic anhydrase 5A): biochemical pActivity 4.73
- CA5B (carbonic anhydrase 5B): biochemical pActivity 4.2
